amino acid transmembrane transporter activity
Gallus gallus, Gene Ontology annotations

Enables the transfer of amino acids from one side of a membrane to the other. Amino acids are organic molecules that contain an amino group and a carboxyl group.

Identifier: GO:0015171
Synonyms: amino acid permease activity
Parent terms: is a transmembrane transporter activity
Child terms with annotated genes: glutamate-gated receptor activity (14); amino acid:monoatomic cation symporter activity (20); acidic amino acid transmembrane transporter activity (12); basic amino acid transmembrane transporter activity (11); neutral L-amino acid transmembrane transporter activity (27); L-amino acid transmembrane transporter activity (42); gamma-aminobutyric acid transmembrane transporter activity (7); D-amino acid transmembrane transporter activity (1); methionine transmembrane transporter activity (1); amino acid:monoatomic cation antiporter activity (2); S-adenosyl-L-methionine:S-adenosyl-L-homocysteine antiporter activity (1)
Aspect: molecular function
Evidence codes: IBA biological aspect of ancestor; IEA electronic annotation; ISS sequence or structural similarity

Genes annotated directly (3):
- SLC38A2 (solute carrier family 38 member 2): enables, ISS
- SLC7A3 (solute carrier family 7 member 3): enables, IBA
- SLC7A4 (solute carrier family 7 member 4): enables, IBA

Genes annotated directly: enables, IEA (7):
LOC421965, SLC22A4, SLC6A13, SLC6A20, SLC6A6, SLC7A1, SLC7A5

Further genes annotated to more specific terms (63):
- GRIN2C (glutamate ionotropic receptor NMDA type subunit 2C)
- SLC7A2 (solute carrier family 7 member 2)
- SLC25A38 (solute carrier family 25 member 38)
- SLC6A9 (solute carrier family 6 member 9)
- LOC100859837 (sodium-dependent proline transporter-like)
- SLC7A13 (solute carrier family 7 member 13)
- SLC6A15 (solute carrier family 6 member 15)
- SLC1A3 (solute carrier family 1 member 3)
- SLC15A4 (solute carrier family 15 member 4)
- SFXN3 (sideroflexin 3)
- SLC7A9 (solute carrier family 7 member 9)
- KBP (kainate binding protein)
- SLC6A14 (solute carrier family 6 member 14)
- LOC428322 (excitatory amino acid transporter 5-like)
- GRIA1 (glutamate ionotropic receptor AMPA type subunit 1)
- GRIN1 (glutamate ionotropic receptor NMDA type subunit 1)
- GRID2 (glutamate ionotropic receptor delta type subunit 2)
- SLC36A4 (solute carrier family 36 member 4)
- SLC7A6 (solute carrier family 7 member 6)
- SLC25A26 (solute carrier family 25 member 26)
- SLC38A11 (solute carrier family 38 member 11)
- SLC25A29 (solute carrier family 25 member 29)
- SLC38A8 (solute carrier family 38 member 8)
- SLC17A8 (solute carrier family 17 member 8)
- PQLC2L (PQ loop repeat containing 2 like)
- SLC16A2 (solute carrier family 16 member 2)
- SLC1A2 (solute carrier family 1 member 2)
- SLC6A12 (solute carrier family 6 member 12)
- SLC16A10 (solute carrier family 16 member 10)
- SLC7A10 (solute carrier family 7 member 10)
- GRIA4 (glutamate ionotropic receptor AMPA type subunit 4)
- GRIA2 (glutamate ionotropic receptor AMPA type subunit 2)
- SLC43A2 (solute carrier family 43 member 2)
- SLC38A4 (solute carrier family 38 member 4)
- SLC7A7 (solute carrier family 7 member 7)
- SLC6A18 (solute carrier family 6 member 18)
- SLC3A1 (solute carrier family 3 member 1)
- SLC38A1 (solute carrier family 38 member 1)
- SLC25A12 (solute carrier family 25 member 12)
- CTNS (cystinosin, lysosomal cystine transporter)
- SLC6A11 (solute carrier family 6 member 11)
- SLC1A4 (solute carrier family 1 member 4)
- GRIN3A (glutamate ionotropic receptor NMDA type subunit 3A)
- SLC6A19 (solute carrier family 6 member 19)
- GRIN2A (glutamate ionotropic receptor NMDA type subunit 2A)
- GRIN2B (glutamate ionotropic receptor NMDA type subunit 2B)
- SLC1A7 (solute carrier family 1 member 7)
- GRIK3 (glutamate ionotropic receptor kainate type subunit 3)
- GRIK4 (glutamate ionotropic receptor kainate type subunit 4)
- LACAAT2L (low affinity cationic amino acid transporter 2-like)
- PQLC2 (PQ loop repeat containing 2)
- SLC7A11 (solute carrier family 7 member 11)
- SLC32A1 (solute carrier family 32 member 1)
- SLC6A1 (solute carrier family 6 member 1)
- GRIN3B (glutamate ionotropic receptor NMDA type subunit 3B)
- CGTL (cystine/glutamate transporter-like)
- SLC1A1 (solute carrier family 1 member 1)
- SLC38A10 (solute carrier family 38 member 10)
- SLC38A6 (solute carrier family 38 member 6)
- SLC25A22 (solute carrier family 25 member 22)
- MFSD12 (major facilitator superfamily domain containing 12)
- GRIK1 (glutamate ionotropic receptor kainate type subunit 1)
- SLC6A8 (solute carrier family 6 member 8)
